NONHSAG015485
Homo sapiens, miEAA, NPInter mature

microRNAs (5):
hsa-miR-216a-3p, hsa-miR-218-1-3p, hsa-miR-409-5p, hsa-miR-485-3p, hsa-miR-6884-5p
